Organism: Homo sapiens
Source: miEAA, miRTarBase mature

microRNAs (1):
hsa-miR-24-3p

microRNA set: TYMSOS
